# ZNF484 (zinc finger protein 484)

Organism: Homo sapiens
Source: ChEA3 tissue library, heart
Content: genes co-expressed with the factor in samples of this tissue

Co-expressed genes (300):
SCAI, TEX10, CEP57L1, CTSLP2, FNBP1P1, RHAG, SLC9A2, FLT3, MTND4P21, TERF1P2, VWA3B, CASP6, MYO5A, SYT2, PGBD5, ITGAL, POFUT2, SOCS6, NCALD, UTP6, ZNF148, SDCBP, PLBD1, AOC3, BNC2,
ADGRL1, ANKRD33B, MORC4, PLEKHB2, GPR161, PPM1F, CREBRF, CENPA, HBD, SUCLA2, SFXN2, TARDBP, EMP2, ADD3, FOS, HUS1, ATXN3, FTO, PCID2, DNAJC10, PTPN11, RBM20, MYOM3, NEDD4, RACK1,
APLP2, BICC1, CCNL1, HMGN1P16, MTND5P5, CTD-2151A2.2, CTD-2272G21.1, RP11-659P15.2, IFNWP15, USP12PY, RP1-249C1.1, IGKV2D-36, RP11-492L8.1, DYNLL1P6, AC007557.5, DDX39BP1, OR2L9P, RP3-388N15.2, MTND1P24, ADAD1P2, CTD-2160D9.1, OR5K3, RP11-313C15.2, XKRYP1, XKRYP2,
TRAJ40, PRNT, OR51A6P, RP3-495O10.1, MRPS18BP1, OR14A16, AC002127.2, RP11-294C11.7, RP11-701P16.3, RP11-688D15.2, RP11-244K5.7, RP11-440D17.2, IGHV3-76, RP11-111A24.2, CTC-394G3.2, FAM8A5P, CTD-2324A24.2, RP5-1106H14.1, LIN28AP2, OR2AP1, CFAP53P1, SOCS2P2, RP11-102D18.1, RP11-185H22.1, MAPKAPK5P1,
OR51S1, RP11-643A5.1, RP11-232D9.4, RP11-864G5.8, RP11-737G21.1, DASS-312M4.10, OR52E7P, UBE2V1P3, XXBAC-BPG16N22.5, RP11-402P6.6, AC063976.2, RP11-642E20.2, SDAD1P3, AC005178.1, RPL32P14, NF1P5, BRD7P6, RP11-983G14.2, RP11-447G11.1, RP11-831F12.4, RP11-361A21.3, TOMM22P6, AC136896.2, IGLVIV-59, OR51A5P,
OR52J2P, AC091069.1, RP11-11N6.1, RPL17P35, RP11-90P16.1, RP11-548K12.9, OR5AM1P, RP11-428G5.1, OR1A1, PIGFP3, CTC-394G3.1, AL662852.1, AL929561.1, BX248413.1, CR388407.1, CR547123.1, CR933783.1, RBBP4P6, RP11-536C10.14, FRG2FP, RP11-108F14.1, RP11-388E23.4, RP11-617O8.1, RP5-1014O16.1, RP5-937E21.1,
RP11-79C23.1, RP11-109F19.1, AGGF1P6, RP11-349F21.1, RP11-61D1.3, OR51F3P, RP11-386D6.3, RP11-435I3.1, AP006294.2, TRGJP, LARP7P1, NENFP3, RP11-429G17.2, RP11-657G5.2, RP11-10E6.1, OR6C74, COX6CP5, RP11-408E5.4, SFTPA3P, ALDH7A1P4, AC007253.1, RP11-1281K21.9, RP11-738O11.12, RP11-232A1.2, OR1S2,
RP1-139G21.4, OR51N1P, RP11-9G10.1, AC007559.1, RP11-513D4.3, RP11-147B8.2, RPL30P9, RFC5P1, RP11-428G5.4, OR51D1, RP11-710E1.1, AKIRIN2P1, RP3-468B3.4, TRBV1, BPY2DP, OR2V2, RP11-303G3.10, RP11-362A1.2, RP11-335E8.1, RP3-347M6.3, RP11-1152B5.1, CH507-254M2.5, RP11-317O24.3, KRTAP2-4, MICG,
LLPHP1, RP11-508N22.11, CCDC34P1, CSTP2, MAGEB5, OR4D10, OR4K15, POTEB2, PRELID3BP2, RP11-14J7.1, RP3-406C18.1, SERPINE4P, SS18L2P2, SSX8P, TAAR2, VN1R74P, RP11-191H23.1, RP11-170L9.1, RP13-492C18.1, CDRT15P5, PRAMEF2, TRBV5-7, GNAI2P2, GXYLT1P2, USP9YP35,
WBP1LP5, RP11-275O18.1, AC079907.1, AP000648.6, OR9I1, PLA2G12AP2, PGBD4P1, RP11-419C19.3, OR52E6, NEK4P1, DEFB107B, USP17L19, RP1-267D11.1, RP11-16P20.2, RP11-213L8.1, OR7E8P, CLDN17, OR5B10P, FTH1P14, SNRPBP1, DUTP3, RP11-1396O13.22, AC152010.1, GTF2IP6, DAMA-236L13.19,
AC093084.1, RAB28P2, CTB-179I1.3, RP1-142F18.2, ARL2BPP4, RP11-1008M1.1, PRAMEF15, ZNF92P2, RP11-63N3.2, RP11-2G1.3, AC010492.5, CTC-369M3.1, XXBAC-BPGBPG34I8.2, OR52A5, RP11-97F8.1, GTF2IP2, HMGB3P16, RP11-485O14.1, OR7E97P, RP11-109P14.2, TMEM97P2, OR8K4P, RBMY2QP, RP11-174C7.3, HNRNPDLP3,
RP11-290L1.7, OR5M14P, RP11-130N24.2, RP11-136H13.2, MTND4P3, GS1-309P15.3, OR5BP1P, RP4-630C24.1, RP11-374M1.7, RBPJP5, CTD-2200P10.3, RP13-644M16.1, RPL36P1, RP11-89A16.1, AGGF1P7, OR2Y1, RP11-586K12.5, XKRY, OR4H6P, OR2W5, FTH1P9, RP11-208C17.4, HNRNPDLP1, MRPS17P5, TRBV7-7
